# rps6

Organism: Homo sapiens
Source: Harmonizome dataset GeneRIF Biological Term Annotations
Set type: biological term
Association: gene-biological term associations from literature-supported statements describing functions of genes
Measurement: association by literature curation

ribosomal protein S6. Ribosomes, the organelles that catalyze protein synthesis, consist of a small 40S subunit and a large 60S subunit. Together these subunits are composed of 4 RNA species and approximately 80 structurally distinct proteins. This gene encodes a cytoplasmic ribosomal protein that is a component of the 40S subunit. The protein belongs to the S6E family of ribosomal proteins. It is the major substrate of protein kinases in the ribosome, with subsets of five C-terminal serine residues phosphorylated by different protein kinases. Phosphorylation is induced by a wide range of stimuli, including growth factors, tumor-promoting agents, and mitogens. Dephosphorylation occurs at growth arrest. The protein may contribute to the control of cell growth and proliferation through the selective translation of particular classes of mRNA. As is typical for genes encoding ribosomal proteins, there are multiple processed pseudogenes of this gene dispersed through the genome. [provided by RefSeq, Jul 2008] (NCBI Entrez Gene Database, 6194)

Genes (8):
RPS6 EIF4EBP1 PLK1 RPS6KB1 TNFSF10 EIF2B5 TP53 ATM
